Organism: Danio rerio
Source: Gene Ontology annotations
Aspect: molecular function
Evidence codes: IBA biological aspect of ancestor; IEA electronic annotation

Genes annotated directly (1):
- si:dkey-197j19.6 (si:dkey-197j19.6): enables, IEA

Genes annotated directly: enables, IBA (5):
jmy si:ch73-362m14.4 wasf2 wasf3a zgc:109889

GO term: Arp2/3 complex binding
Binding to an Arp2/3 complex, a protein complex that contains two actin-related proteins, Arp2 and Arp3, and five novel proteins (ARPC1-5).
Identifier: GO:0071933
Parent terms: is a protein-containing complex binding
